Organism: Canis lupus familiaris
Source: Gene Ontology annotations
Aspect: biological process
Evidence codes: IEA electronic annotation

Genes annotated directly: involved in, IEA (4):
CNOT6 TESK1 PDE6C CSDE1

GO term: nuclear-transcribed mRNA catabolic process, no-go decay
The chemical reactions and pathways resulting in the breakdown of the transcript body of a nuclear-transcribed mRNA with stalls in translation elongation.
Identifier: GO:0070966
Synonyms: no-go decay; no-go mRNA decay; nuclear-transcribed mRNA breakdown, no-go decay; nuclear-transcribed mRNA catabolism, no-go decay; nuclear-transcribed mRNA degradation, no-go decay
Parent terms: is a nuclear-transcribed mRNA catabolic process
